Organism: Rattus norvegicus
Source: Gene Ontology annotations
Aspect: biological process
Evidence codes: IDA direct assay; IMP mutant phenotype; ISO sequence orthology

Genes annotated directly (8):
- Abat (4-aminobutyrate aminotransferase): involved in, IMP PMID:590329
- C5 (complement C5): involved in, IDA PMID:18648551
- Cnr1 (cannabinoid receptor 1): involved in, IMP PMID:19187091
- Drd2 (dopamine receptor D2): involved in, IMP PMID:16490190
- Entpd1 (ectonucleoside triphosphate diphosphohydrolase 1): involved in, IMP PMID:21325440
- Gabbr1 (gamma-aminobutyric acid type B receptor subunit 1): involved in, IDA PMID:12872287
- Myo5a (myosin VA): involved in, IMP PMID:22639889
- Syt11 (synaptotagmin 11): involved in, IDA PMID:29311685; ISO

GO term: negative regulation of dopamine secretion
Any process that stops, prevents, or reduces the frequency, rate or extent of the regulated release of dopamine.
Identifier: GO:0033602
Synonyms: down regulation of dopamine secretion; down-regulation of dopamine secretion; downregulation of dopamine secretion
Parent terms: is a regulation of dopamine secretion; is a negative regulation of catecholamine secretion
Regulates: negatively regulates dopamine secretion
